# GO0042761 very long chain fatty acid biosynthetic process

Organism: Homo sapiens
Source: miEAA, miRWalk GO mature

microRNAs (20):
- hsa-miR-30c-5p
- hsa-miR-484
- hsa-miR-324-5p
- hsa-miR-30a-5p
- hsa-miR-19b-3p
- hsa-miR-193b-3p
- hsa-miR-215-5p
- hsa-miR-21-5p
- hsa-miR-26b-5p
- hsa-miR-17-3p
- hsa-miR-652-3p
- hsa-miR-192-5p
- hsa-miR-124-3p
- hsa-miR-455-3p
- hsa-let-7b-5p
- hsa-miR-615-3p
- hsa-miR-16-5p
- hsa-miR-30b-5p
- hsa-miR-10a-5p
- hsa-miR-744-5p
